# orofacial cleft 6

Organism: Xenopus laevis
Source: Alliance of Genome Resources disease annotations
Evidence codes: IEA electronic annotation

An orofacial cleft that has material basis in variation in an enhancer of the IRF6 gene on chromosome 1q32.

Associated genes (3):
- irf6.2.L (interferon regulatory factor 6, gene 2 L homeolog): implicated via orthology, IEA based on IRF6 (Hsa)
- irf6.2.S (interferon regulatory factor 6, gene 2 S homeolog): implicated via orthology, IEA based on IRF6 (Hsa)
- irf6.S (interferon regulatory factor 6 S homeolog): implicated via orthology, IEA based on IRF6 (Hsa)

Identifier: DOID:0080593
Synonyms: OFC6
Parent terms: is a orofacial cleft; is a autosomal dominant disease
